Organism: Gallus gallus
Source: Gene Ontology annotations
Aspect: biological process
Evidence codes: IBA biological aspect of ancestor

Genes annotated directly (1):
- NUDT4 (nudix hydrolase 4): involved in, IBA

GO term: diphosphoinositol polyphosphate catabolic process
The chemical reactions and pathways resulting in the breakdown of a diphosphoinositol polyphosphate, 1,2,3,4,5,6-cyclohexanehexol with one or more diphosphate groups and multiple monophosphate groups attached.
Identifier: GO:0071544
Synonyms: diphosphoinositol polyphosphate breakdown; diphosphoinositol polyphosphate catabolism; diphosphoinositol polyphosphate degradation
Parent terms: is a diphosphoinositol polyphosphate metabolic process; is a inositol phosphate catabolic process
